Compound: GSK1804250A
Species: Homo sapiens
Database: Probes & Drugs

Targets (31):
- ABL1 (ABL proto-oncogene 1, non-receptor tyrosine kinase): inhibitor; biochemical pActivity 6.01
- ABL2 (ABL proto-oncogene 2, non-receptor tyrosine kinase): inhibitor; biochemical pActivity 6.9
- ACVR2B (activin A receptor type 2B): biochemical pActivity 8.0
- BCR (BCR activator of RhoGEF and GTPase): inhibitor; biochemical pActivity 6.02
- BRAF (B-Raf proto-oncogene, serine/threonine kinase): inhibitor; biochemical pActivity 6.03; cellular pActivity 7.64
- BTK (Bruton tyrosine kinase): biochemical pActivity 8.0
- BUB1 (BUB1 mitotic checkpoint serine/threonine kinase): inhibitor; biochemical pActivity 6.26
- CDK16 (cyclin dependent kinase 16): inhibitor; biochemical pActivity 5.72
- CDKL5 (cyclin dependent kinase like 5): inhibitor; biochemical pActivity 6.01
- CSK (C-terminal Src kinase): inhibitor; biochemical pActivity 6.35
- EPHA1 (EPH receptor A1): inhibitor; biochemical pActivity 6.26
- EPHB6 (EPH receptor B6): inhibitor; biochemical pActivity 6.13
- ERBB4 (erb-b2 receptor tyrosine kinase 4): biochemical pActivity 8.0
- ERN2 (endoplasmic reticulum to nucleus signaling 2): inhibitor; biochemical pActivity 5.95
- FYN (FYN proto-oncogene, Src family tyrosine kinase): inhibitor; biochemical pActivity 6.03
- GAK (cyclin G associated kinase): inhibitor; biochemical pActivity 6.22
- LCK (LCK proto-oncogene, Src family tyrosine kinase): inhibitor; biochemical pActivity 6.47
- LIMK1 (LIM domain kinase 1): inhibitor; biochemical pActivity 6.9
- LIMK2 (LIM domain kinase 2): inhibitor; biochemical pActivity 6.32
- LYN (LYN proto-oncogene, Src family tyrosine kinase): biochemical pActivity 8.0
- MAP3K20 (mitogen-activated protein kinase kinase kinase 20): inhibitor; biochemical pActivity 5.85
- NCOA1 (nuclear receptor coactivator 1): inhibitor; biochemical pActivity 8.0
- PLK4 (polo like kinase 4): inhibitor; biochemical pActivity 6.4
- PRKD1 (protein kinase D1): inhibitor; biochemical pActivity 5.94
- PRKD2 (protein kinase D2): inhibitor; biochemical pActivity 6.63
- PRKD3 (protein kinase D3): inhibitor; biochemical pActivity 6.29
- RIPK3 (receptor interacting serine/threonine kinase 3): inhibitor; biochemical pActivity 5.67
- TGFBR1 (transforming growth factor beta receptor 1): biochemical pActivity 8.0
- TNK1 (tyrosine kinase non receptor 1): inhibitor; biochemical pActivity 6.48
- TNK2 (tyrosine kinase non receptor 2): inhibitor; biochemical pActivity 6.64
- YES1 (YES proto-oncogene 1, Src family tyrosine kinase): inhibitor; biochemical pActivity 6.17
